Kinase: CAMK1D (calcium/calmodulin dependent protein kinase ID)
Organism: Homo sapiens
Source: KEA3, prePPI library
Content: binding partners predicted by PrePPI

Interacting proteins (353):
ABL1, ABL2, AGAP1, AKT1, AKT2, AKT3, AMY1A, ANKRD13C, APP, ARAF, ASAH1, ATM, AURKA, B2M, BAG3, BARD1, BMX, BNIP3L, BRAF, BRCA1, BRSK1, BRSK2, BTK, BTRC, CALML3,
CAMK1, CAMK1D, CAMK1G, CAMK2A, CAMK2B, CAMK2D, CAMK2G, CAMKK1, CAMKK2, CASK, CCND1, CCNY, CDC25A, CDC42BPA, CDK1, CDK11A, CDK11B, CDK13, CDK14, CDK17, CDK2, CDK4, CDK5, CDK5R1, CDK7,
CDK9, CDKL2, CDKN1B, CDKN2A, CHEK1, CHP2, CHUK, CILK1, CKS2, CLK3, CLK4, CSK, CSNK1A1, CSNK1A1L, CSNK1D, CSNK1E, CSNK1G2, CSNK1G3, CSNK2A1, CSNK2A2, CSNK2A3, CST4, CUL3, DAPK1, DAPK2,
DAPK3, DCLK1, DCLK2, DCPS, DYRK1A, DYRK1B, DYRK2, DYRK3, DYRK4, EGFR, EIF2AK2, EP300, EPHA3, EPHA4, ERBB2, ERBB3, ERN2, FES, FGFR1, FGFR2, FLT1, FRK, FYN, GMFG, GNB1,
GRB2, GRK2, GRK4, GRK5, GRK6, GSK3A, GSK3B, GUCY2F, HCK, HDAC1, HDAC4, HIPK3, HIPK4, HSP90AA1, HSP90AB1, HSPA1L, HSPA8, IGF1R, IKBKB, IKBKE, ILK, INPP5D, INSR, IRAK1, ITCH,
ITK, JAK1, JAK2, JAK3, KALRN, KIT, KRAS, KSR1, KSR2, LATS1, LATS2, LCK, LIMK1, LIMK2, LRRK1, LRRK2, LTK, LYN, MAK, MAP2K1, MAP2K2, MAP2K3, MAP2K5, MAP2K7, MAP3K1,
MAP3K10, MAP3K11, MAP3K12, MAP3K13, MAP3K14, MAP3K19, MAP3K2, MAP3K20, MAP3K3, MAP3K4, MAP3K5, MAP3K7, MAP3K8, MAP3K9, MAP4K1, MAP4K5, MAPK1, MAPK10, MAPK11, MAPK12, MAPK13, MAPK14, MAPK15, MAPK3, MAPK4,
MAPK6, MAPK7, MAPK8, MAPK9, MAPKAPK2, MAPKAPK3, MAPKAPK5, MARK1, MARK2, MARK3, MARK4, MAST1, MAST2, MAST3, MAST4, MASTL, MATK, MINK1, MKNK1, MKNK2, MMS19, MUC7, MYLK, MYLK3, NAE1,
NEDD4, NEDD4L, NEK2, NEK3, NEK5, NEK6, NEK7, NEK8, NEK9, NFKBID, NIM1K, NLK, NOTCH1, NOTCH2, NPR1, NRBP1, NRBP2, NUAK1, NUAK2, NUCB2, OXSR1, PAK1, PAK2, PAK3, PAK4,
PCYT2, PDPK1, PDPK2P, PHKG1, PHKG2, PIM1, PKM, PKN1, PKN2, PKN3, PLK1, PLK2, PLK3, PLK4, PNCK, POT1, PPFIA4, PPP1R12A, PPP1R12B, PPP3R1, PRKAA1, PRKAA2, PRKACA, PRKACB, PRKACG,
PRKAR1A, PRKAR1B, PRKAR2A, PRKAR2B, PRKCA, PRKCB, PRKCD, PRKCE, PRKCG, PRKCH, PRKCI, PRKCQ, PRKCZ, PRKD1, PRKD2, PRKD3, PRKG1, PRKG2, PRKX, PRSS3, PSKH1, PSKH2, PTK2, PTK2B, PTK7,
PXK, QPCTL, RACK1, RAF1, RHOA, RIOK3, RIPK1, RIPK3, ROCK1, RPS6KA1, RPS6KA2, RPS6KA3, RPS6KA4, RPS6KA5, RPS6KA6, RPS6KB1, RPS6KB2, RYK, SCYL3, SGK2, SGK3, SIK1, SIK2, SIK3, SMAD3,
SNRK, SPEG, SPTAN1, SRC, SRPK1, SRPK2, SRPK3, STK11, STK24, STK25, STK26, STK3, STK32A, STK32B, STK32C, STK38, STK38L, STK4, STK40, SUMO1, SUMO2, SYK, TAOK1, TEC, TESK1,
TESK2, TGFBR1, TLK1, TLK2, TNFSF13, TNIK, TNK2, TRIB3, TRIO, TSSK2, TSSK6, TTBK1, TUBB, TUBB4B, TUBB6, TUFM, UBA3, ULK1, ULK2, ULK3, VARS1, VAV1, WNK2, XPO1, XYLT2,
YWHAE, YWHAZ, ZG16B
